Phenotype: abnormal type I cell of carotid body morphology
Species: Mus musculus
Database: Mouse Genome Informatics, Mammalian Phenotype annotations of single-gene genotypes
Description: any structural anomaly of the round or oval neuroepithelial cells in the carotid body that contact other type I cells or capillaries and are capable of secreting a number of neurotransmitters
Identifier: MP:0020840
Synonyms: abnormal carotid body glomus cell morphology
Parent terms: is a abnormal chemoreceptor morphology; is a abnormal carotid body morphology

Genes whose perturbation gives this phenotype (1):
- Sdhd (succinate dehydrogenase complex, subunit D, integral membrane protein): Sdhd<tm1Jlob>/Sdhd<+> PMID:15572694
